# interleukin-18 receptor activity

Organism: Rattus norvegicus
Source: Gene Ontology annotations
Aspect: molecular function
Evidence codes: IBA biological aspect of ancestor; IEA electronic annotation; ISO sequence orthology

Combining with interleukin-18 and transmitting the signal from one side of the membrane to the other to initiate a change in cell activity.

Genes annotated directly (2):
- Il18r1 (interleukin 18 receptor 1): enables, IBA; IEA; ISO
- Il18rap (interleukin 18 receptor accessory protein): enables, IBA; IEA; ISO

Identifier: GO:0042008
Synonyms: IL-18 receptor activity; IL-18R
Parent terms: is a cytokine receptor activity
